# Medulary Carcinoma

Organism: Homo sapiens
Source: Harmonizome dataset DisGeNET Gene-Disease Associations
Set type: disease
Association: gene-disease associations curated from genetic association studies
Measurement: genetic association by data aggregation from genome-wide association and other genetic association studies

Genes (336):
ABCB1, ABCG2, ACKR3, ACTB, AGBL2, AKT1, ALCAM, ALK, ANTXR1, ANXA1, APC, APRT, AR, ARID1A, ASCL1, ATF4, ATRAID, BCL2, BCL2L14, BDNF, BECN1, BLCAP, BNIP3, BRAF, BRCA1,
CA9, CALB2, CALCA, CALCB, CALCR, CASP3, CASR, CBR1, CCDC6, CCK, CCKBR, CCND1, CD274, CDCA5, CDK5, CDK5R1, CDK9, CDKN1A, CDKN1B, CDKN2A, CDKN2B, CDKN2C, CDX2, CEACAM3, CEACAM5,
CEACAM7, CFL1, CHGA, CHP1, CHPT1, CKAP4, CLU, CRH, CTAG1A, CTAG1B, CTNNB1, CTSK, CXCL12, CXCR4, CYP1A2, DBH, DCK, DCTN3, DCTN4, DERL2, DGCR8, DHDDS, DOCK11, DPP4, DYNC1H1,
EEF1E1, EGF, EGFR, EHMT1, EML4, EPHB2, ERBB2, ERBIN, ESR1, ESR2, EZH2, F9, FABP1, FCN2, FGF3, FLCN, FLT1, FLT4, FOLH1, FOS, FOSB, FOXA1, FSD1, FSD1L, FUT4,
G6PD, GAST, GCG, GCHFR, GDF1, GDNF, GFRA1, GFRA3, GHRHR, GIT1, GLB1, GLI2, GLP1R, GOT2, GRAP2, GRB2, GRP, GSK3B, GSTP1, GTF2H1, HABP2, HES1, HIF1A, HK2, HNRNPA3,
HPGD, HRAS, HSP90AA1, HSPA4, HSPA5, HSPA9, ICAM1, ID1, IDO1, IL12A, IL1B, IL2, INSL3, INSM1, INTS2, JUN, JUNB, JUND, KDR, KHDRBS1, KIF5B, KIT, KLF9, KRAS, KRT19,
KRT20, KRT5, LAMTOR1, LIAT1, LIF, LMNA, LOC105375355, LRIG1, LUM, MAFK, MAP1LC3A, MAP1LC3B, MAPK1, MAPK3, MAPKAP1, MCAT, MCPH1, MDM2, MEA1, MEN1, MERTK, MET, MFAP1, MGLL, MIB1,
MIF, MLH1, MME, MMP3, MNAT1, MOS, MRC1, MRPL28, MSH2, MSN, MT-CO1, MT-CO2, MT1A, MTDH, MTOR, MYCN, NANOS2, NAT2, NDRG2, NFKB1, NGF, NKX2-1, NME1, NODAL, NOS2,
NOTCH1, NOTCH2, NOTCH3, NR4A1, NRAS, NRG1, NTM, NTRK1, NUP62, NXT1, OTUD4, P2RY13, PALB2, PAX8, PAX9, PCNA, PDCD4, PDCD5, PDE4DIP, PDGFRB, PHB1, PHB2, PHGDH, PIK3CA, PIK3CB,
PIK3CD, PIK3CG, PLK1, PMPCA, PNP, POMC, PPARG, PPP1R13L, PPP3CA, PPY, PRDX2, PRL, PROM1, PROX1, PSAT1, PSG2, PSG5, PTCH1, PTGS1, PTGS2, PTH, PTPN6, PTPRF, PTTG1, RAF1,
RASA2, RBP3, RET, RNASE3, RNF139, RNH1, RPE65, RPIA, RPS6KA3, RREB1, RXFP1, RXFP2, S100A12, SARDH, SCARB1, SCGB3A1, SCO2, SDHB, SDHC, SDHD, SDS, SEC14L2, SEC23A, SHC3, SHMT1,
SLC16A1, SLC26A4, SLC31A2, SLC5A5, SMARCB1, SMUG1, SMYD3, SOAT1, SORD, SPN, SPP1, SPRY1, SQSTM1, SRC, SST, SSTR1, SSTR2, SSTR5, STAT3, STK11, SUB1, SYP, TACSTD2, TAS2R38, TBC1D9,
TERT, TFF1, TG, TGFA, TGFB1, TGM2, TK1, TMEM11, TMPO, TNC, TNF, TNFRSF10B, TNFRSF8, TP53, TP63, TPO, TPPP2, TPX2, TSHR, TTF1, TWIST1, TYMP, UBE2I, UBE2N, UVRAG,
VAV1, VEGFA, VHL, WNT1, XPO5, YAP1, ZGLP1, ZHX2, ZMYND10, ZNF197, ZNF22

Link: https://www.disgenet.org/browser/0/1/0/C0860580
